# LINC00899

Organism: Homo sapiens
Source: Enrichr library lncHUB lncRNA Co-Expression
Set type: genes whose expression correlates most with the named gene across public RNA-seq samples
Resource: https://amp.pharm.mssm.edu/lnchub/

Genes (100):
- ACCS (1-aminocyclopropane-1-carboxylate synthase homolog (inactive))
- ARL17A (ARF like GTPase 17A)
- ARL17B (ARF like GTPase 17B)
- ARRDC5 (arrestin domain containing 5)
- ATG16L2 (autophagy related 16 like 2)
- ATP8B4 (ATPase phospholipid transporting 8B4 (putative))
- ATXN3 (ataxin 3)
- BAHCC1 (BAH domain and coiled-coil containing 1)
- C11orf21 (chromosome 11 open reading frame 21)
- C2orf92 (chromosome 2 open reading frame 92)
- C3orf80 (chromosome 3 open reading frame 80)
- CARF (calcium responsive transcription factor)
- CATSPER2 (cation channel sperm associated 2)
- CCDC200 (coiled-coil domain containing 200)
- CCDC66 (coiled-coil domain containing 66)
- CHKB-CPT1B (CHKB-CPT1B readthrough (NMD candidate))
- CLK1 (CDC like kinase 1)
- CLK4 (CDC like kinase 4)
- DDX17 (DEAD-box helicase 17)
- DMTF1 (cyclin D binding myb like transcription factor 1)
- DNAH1 (dynein axonemal heavy chain 1)
- DPY19L2 (dpy-19 like 2)
- EZH1 (enhancer of zeste 1 polycomb repressive complex 2 subunit)
- FAM228B (family with sequence similarity 228 member B)
- FAM229A (family with sequence similarity 229 member A)
- FLT3 (fms related receptor tyrosine kinase 3)
- GAPT (GRB2 binding adaptor protein, transmembrane)
- GOLGA8H (golgin A8 family member H)
- GOLGA8J (golgin A8 family member J)
- GOLGA8K (golgin A8 family member K)
- GOLGA8M (golgin A8 family member M)
- GOLGA8N (golgin A8 family member N)
- GOLGA8O (golgin A8 family member O)
- GOLGA8Q (golgin A8 family member Q)
- GOLGA8R (golgin A8 family member R)
- GOLGA8S (golgin A8 family member S)
- GOLGA8T (golgin A8 family member T)
- GTF2IRD2 (GTF2I repeat domain containing 2)
- GTF2IRD2B (GTF2I repeat domain containing 2B)
- HEMK1 (HemK methyltransferase 1, mitochondrial release factors N(5)-glutamine)
- HNRNPH1 (heterogeneous nuclear ribonucleoprotein H1)
- HOXA6 (homeobox A6)
- HOXA9 (homeobox A9)
- INCA1 (inhibitor of CDK, cyclin A1 interacting protein 1)
- KRABD2 (KRAB domain containing 2)
- LENG8 (leukocyte receptor cluster member 8)
- LRRC37A (leucine rich repeat containing 37A)
- LRRC37A2 (leucine rich repeat containing 37 member A2)
- LUC7L3 (LUC7 like 3 pre-mRNA splicing factor)
- MAN2C1 (mannosidase alpha class 2C member 1)
- METTL3 (methyltransferase 3, N6-adenosine-methyltransferase complex catalytic subunit)
- MSH5 (mutS homolog 5)
- MYO15B (myosin XVB)
- NFE2 (nuclear factor, erythroid 2)
- NKTR (natural killer cell triggering receptor)
- NPHP3 (nephrocystin 3)
- NPIPB13 (nuclear pore complex interacting protein family, member B13)
- NPIPB2 (nuclear pore complex interacting protein family member B2)
- NPIPB6 (nuclear pore complex interacting protein family member B6)
- NPIPB8 (nuclear pore complex interacting protein family member B8)
- NPIPB9 (nuclear pore complex interacting protein family member B9)
- NXF1 (nuclear RNA export factor 1)
- OGT (O-linked N-acetylglucosamine (GlcNAc) transferase)
- PCF11 (PCF11 cleavage and polyadenylation factor subunit)
- PLCB2 (phospholipase C beta 2)
- PNISR (PNN interacting serine and arginine rich protein)
- POLG2 (DNA polymerase gamma 2, accessory subunit)
- POLI (DNA polymerase iota)
- PPP1R3E (protein phosphatase 1 regulatory subunit 3E)
- RABL2A (RAB, member of RAS oncogene family like 2A)
- RASGRP4 (RAS guanyl releasing protein 4)
- RBM5 (RNA binding motif protein 5)
- RGL4 (ral guanine nucleotide dissociation stimulator like 4)
- RNF220 (ring finger protein 220)
- RNPC3 (RNA binding region (RNP1, RRM) containing 3)
- RSRP1 (arginine and serine rich protein 1)
- SEC31B (SEC31 homolog B, COPII component)
- SH2B1 (SH2B adaptor protein 1)
- SPN (sialophorin)
- SPNS3 (SPNS lysolipid transporter 3, sphingosine-1-phosphate (putative))
- SRSF5 (serine and arginine rich splicing factor 5)
- SUGP2 (SURP and G-patch domain containing 2)
- TEX52 (testis expressed 52)
- TRIM52 (tripartite motif containing 52)
- TRIM66 (tripartite motif containing 66)
- TRIM73 (tripartite motif containing 73)
- TRMT10B (tRNA methyltransferase 10B)
- TSPAN32 (tetraspanin 32)
- TSSK3 (testis specific serine kinase 3)
- TSSK4 (testis specific serine kinase 4)
- TTC14 (tetratricopeptide repeat domain 14)
- TTLL3 (tubulin tyrosine ligase like 3)
- TUBGCP6 (tubulin gamma complex component 6)
- WDR27 (WD repeat domain 27)
- WDR73 (WD repeat domain 73)
- ZMAT1 (zinc finger matrin-type 1)
- ZNF169 (zinc finger protein 169)
- ZNF337 (zinc finger protein 337)
- ZNF70 (zinc finger protein 70)
- ZNF785 (zinc finger protein 785)
